# long QT syndrome 5

Organism: Xenopus tropicalis
Source: Alliance of Genome Resources disease annotations
Evidence codes: IEA electronic annotation

A long QT syndrome that has material basis in dominant inheritance of mutation in the KCNE1 gene on chromosome 21q22.12.

Associated genes (1):
- kcne1 (potassium channel, voltage gated subfamily E regulatory beta subunit 1): implicated via orthology, IEA based on KCNE1 (Hsa)

Identifier: DOID:0110647
Synonyms: LQT5
Parent terms: is a autosomal dominant disease; is a digenic disease; is a long QT syndrome
